# sphingolipid floppase activity

Organism: Sus scrofa
Source: Gene Ontology annotations
Aspect: molecular function
Evidence codes: IEA electronic annotation

Catalysis of the movement of a sphingolipid from the cytosolic to the exoplasmic leaflet of a membrane, using energy from the hydrolysis of ATP.

Genes annotated directly (1):
- ABCA1 (ATP binding cassette subfamily A member 1): enables, IEA

Further genes annotated to more specific terms (1):
- ABCA2 (ATP binding cassette subfamily A member 2)

Identifier: GO:0046623
Synonyms: sphingolipid flippase activity; sphingolipid floppase activity (cytosolic to exoplasmic leaflet)
Parent terms: is a sphingolipid intramembrane carrier activity; is a floppase activity
Child terms with annotated genes: ceramide floppase activity (1)
